# PRY

Organism: Homo sapiens
Source: miEAA, miRTarBase mature

microRNAs (18):
hsa-miR-1229-3p hsa-miR-125a-3p hsa-miR-26b-5p hsa-miR-29a-3p hsa-miR-29b-3p hsa-miR-29c-3p hsa-miR-3164 hsa-miR-3620-3p hsa-miR-4733-3p hsa-miR-504-5p hsa-miR-5682 hsa-miR-6511a-3p hsa-miR-6511b-3p hsa-miR-6784-3p hsa-miR-6820-3p hsa-miR-6862-3p hsa-miR-6865-3p hsa-miR-6871-3p
